Organism: Sus scrofa
Source: Gene Ontology annotations
Aspect: cellular component
Evidence codes: IBA biological aspect of ancestor; IEA electronic annotation

Genes annotated directly (4):
- CEP164 (centrosomal protein 164): part of, IBA; IEA
- NIN (ninein): part of, IBA
- CEP83 (centrosomal protein 83): part of, IBA; IEA
- CEP89 (centrosomal protein 89): part of, IBA; IEA

Genes annotated directly: part of, IEA (4):
CENPF DZIP1 FBF1 SCLT1

GO term: ciliary transition fiber
A nine-bladed, propeller-like protein complex that links the distal end of the basal body and the cilium to the plasma membrane. Functions in protein sorting and gating (i.e. active and passive transport of proteins in and out of the cilium).
Identifier: GO:0097539
Synonyms: cilial transition fiber; cilial transition fibre; ciliary transition fibre; cilium transition fiber; cilium transition fibre
Parent terms: is a intracellular protein-containing complex; part of cilium
